# ECADOTRIL

Organism: Homo sapiens
Source: DGIdb

Targets (4):
- CYP2C19 (cytochrome P450 family 2 subfamily C member 19): DTC
- CYP2D6 (cytochrome P450 family 2 subfamily D member 6 (gene/pseudogene)): DTC
- CYP1A2 (cytochrome P450 family 1 subfamily A member 2): DTC
- CYP3A4 (cytochrome P450 family 3 subfamily A member 4): DTC
